lipocalin
Homo sapiens, Harmonizome dataset GeneRIF Biological Term Annotations

Set type: biological term
Association: gene-biological term associations from literature-supported statements describing functions of genes
Measurement: association by literature curation

Genes (23):
AMBP, APOM, CEBPB, CST3, DDIT3, FABP1, FN1, GDF15, HAVCR1, IL18, IL1B, LCN1, LCN2, LEP, LMBR1L, MMP9, NFKBIZ, NME1, PTGDS, SLC22A17, TLR3, TNF, VCAM1
